Organism: Homo sapiens
Source: Enrichr library DSigDB
Set type: genes related to a drug: targets, kinase assay hits, perturbation signatures and literature links
Resource: http://tanlab.ucdenver.edu/DSigDB/DSigDBv1.0/

Genes (23):
- AR (androgen receptor)
- MSH2 (mutS homolog 2)
- PAX8 (paired box 8)
- AHR (aryl hydrocarbon receptor)
- NFE2L2 (NFE2 like bZIP transcription factor 2)
- CYP19A1 (cytochrome P450 family 19 subfamily A member 1)
- ABCC5 (ATP binding cassette subfamily C member 5)
- BIRC2 (baculoviral IAP repeat containing 2)
- DMD (dystrophin)
- IDH1 (isocitrate dehydrogenase (NADP(+)) 1)
- OCLN (occludin)
- NR3C1 (nuclear receptor subfamily 3 group C member 1)
- TNFRSF10B (TNF receptor superfamily member 10b)
- TDP1 (tyrosyl-DNA phosphodiesterase 1)
- KDM4A (lysine demethylase 4A)
- ABCC4 (ATP binding cassette subfamily C member 4 (PEL blood group))
- HBB (hemoglobin subunit beta)
- HPGD (15-hydroxyprostaglandin dehydrogenase)
- ESR1 (estrogen receptor 1)
- MITF (melanocyte inducing transcription factor)
- ITGA4 (integrin subunit alpha 4)
- EHMT2 (euchromatic histone lysine methyltransferase 2)
- IMPDH2 (inosine monophosphate dehydrogenase 2)

Set: 6-Thioguanine CTD 00006874
